myotonic disease
Homo sapiens, Alliance of Genome Resources disease annotations

A muscular dystrophy that is characterized by progressive muscle wasting and weakness.

Identifier: DOID:450
Synonyms: myotonic disorder; myotonic disorders; myotonic myopathies; myotonic myopathy
Parent terms: is a muscular disease; is a muscular dystrophy
Child terms with annotated genes: myotonic dystrophy type 2 (5); paramyotonia congenita of Von Eulenburg (1); myotonic dystrophy type 1 (14); myotonia congenita (13)
Evidence codes: IEA electronic annotation

Associated genes (3):
- MBNL1 (muscleblind like splicing regulator 1): implicated via orthology, IEA based on Mbnl1 (Mmu), mbl-1 (Cel), mbnl1 (Dre)
- MBNL2 (muscleblind like splicing regulator 2): implicated via orthology, IEA based on mbl-1 (Cel), mbnl2 (Dre)
- MBNL3 (muscleblind like splicing regulator 3): implicated via orthology, IEA based on mbl-1 (Cel), mbnl3 (Dre)

Further genes annotated to more specific terms (26):
MYH13 CNBP LDB3 MYH8 MYH2 HMGN2 MYH7B MYH7 SIX5 SIX4 CELF4 MSTO1 DMPK CELF6 MYH3 ZCCHC13 CLCN1 MYH6 MYH15 CELF3 MYH1 PITX2 CELF5 RBFOX2 MYH4
SCN4A
